Set: HS343T
Species: Homo sapiens
Database: Harmonizome dataset CCLE Cell Line Gene Mutation Profiles
Set type: cell line
Association: gene-cell line associations by mutation of gene in cell line
Measurement: gene mutation by hybrid capture sequencing

Genes (65):
AAK1, ACACA, ACACB, ADAM17, ADAM28, AKAP12, AKAP9, ALPK2, ALPK3, BRF2, CACNB2, CASP1, CHRNA3, CHRNA5, CLTCL1, CNTN6, DACH1, DDR2, DDX10, EGF, EIF4A2, EIF4E, EPHA6, ETV1, FANCD2,
FBLN5, FLI1, FN1, GRIA3, GUCY2C, HIF1A, ILK, IRS1, ITGB1, ITPR2, KIAA1549, KLK7, MAF, MAML3, MAP2K1, MAP3K1, MAP3K4, MARK1, MCM3AP-AS1, MYLK, MYT1, N4BP2, NCAM1, NCOA3, NEK3,
NFIA, NOVA1, NPR1, NR1H2, PAX3, PDE4DIP, PRKDC, RECQL4, SPEN, STK31, TLK1, TMEM123, TRPS1, VEGFC, ZNF521
